MEL-HO
Homo sapiens, Harmonizome dataset GDSC Cell Line Gene Expression Profiles

Human melanoma; established from the primary tumor of a woman with melanoma in 1976; cells express mRNA of the oncogene c-myc. (BRENDA Tissue and Enzyme Source Ontology, BTO_0001587)

Set type: cell line
Association: gene-cell line associations by differential expression of gene across cell lines
Measurement: gene expression by microarray

High expression (180):
ZFYVE16, SMPD2, TULP4, APOD, RAB5B, ST3GAL6, ZKSCAN1, CDK2, WDR46, GDF11, HMG20A, NAP1L4, EP300, BCAN, RGS12, PRKAB2, CDC16, CYP27A1, MICAL1, ACSBG1, RCAN1, SIRPA, PGAP6, BLOC1S1, FABP7,
PLXNC1, RBM48, ADM2, OSTM1, SDC3, MMP17, SORT1, SLC67A1, ITGA7, IGF2R, SCUBE2, PLEKHO2, ETV5, TESK2, RLBP1, REV3L, GPR137B, SEMA5A, GSTP1, GCAT, RAB27A, SPATS2, TSNAX, CNIH3, SKIC8,
LONP2, CLIP1, PMEL, ETNPPL, FAHD2A, AP1S2, FBXL7, MIA, NIPAL3, CAPG, MGAT1, CD164, PBRM1, AASS, CAPN3, BCAS3, KIN, ARHGEF2, TRAF3IP2, PLA1A, PARVB, ELOVL2, ZBTB24, CHPT1, TNS2,
AKR1A1, HADHB, MYO1D, SPATA2, SNAP23, EN2, ARSA, INPP5F, CLCN3, BUD31, THBS2, TRIM62, CREB5, WASL, TMX4, MAD2L1BP, STX7, TOMM40, ATXN10, CSPG4, HEY1, NUP93, MKRN1, TTLL4, CCPG1,
TFIP11, SDCBP, UBL3, TMEM134, ANKRD6, PLA2G6, NT5DC3, GYG2, RAB4B, OLIG2, SGCD, MAP3K11, ATP10A, SYNGR1, EGLN1, RARA, RBX1, MKLN1, CHCHD3, MPG, NUP50, RAB20, SNU13, PACSIN2, BCAP29,
ZNF394, ZFAND6, SLC45A2, ATP1A1, GMPR, NEDD4L, GLRX2, NPAT, RPS6KB2, LRRC8D, GNPTAB, SMUG1, AEBP1, ITPKB, WIPI1, GPRC5B, LSAMP, FIS1, HPS4, FARP2, QPCT, CTH, CNP, HDDC2, EEF1G,
NAB2, CNDP2, BIRC7, COG5, GREB1, TSPAN3, YTHDF2, ARNT2, TRIB2, PCYT1A, FYCO1, ZZZ3, S100B, TDRD3, BEST1, ITGA9, NMRK2, GPM6B, ACSL3, ANKS1A, LYST, OR7E37P, SLC27A3, ZMAT3, ETV4,
CREBL2, HIGD1B, APOE, SGK3, SLC31A1

Low expression (204):
SCARF1, NEUROD2, SLC6A6, TP53I11, PRPF4, ATRX, IL4R, HOXB3, NSDHL, COLEC12, RYR1, NSUN6, PTPRE, AMH, SETD3, ASCL1, GPX7, SLC9A5, NR5A2, EDIL3, CHEK1, TGM3, RNF2, SNCG, EGFR,
APBA2, CNOT1, SLC12A8, CD36, THRB, CETP, GGT5, ADK, ANK1, PSD4, IL36A, CACNA2D3, APCS, PSORS1C1, ACTL7B, KCNH7, GFOD2, NUTF2, GFRA4, IRAK1, LPA, APBA1, DIAPH2-AS1, CDH18, KLF10,
HSPA1A, VAMP8, COL26A1, SYNPO2L, CCK, DKFZP434A062, GRB14, RARRES1, ITGB6, NMU, AVPR2, MAGEC3, ABCB7, SACK1E, NPHS1, NKX2-5, ZP2, PBX1, BTN2A3P, AHSP, ELP1, EPHA7, GPR6, FTSJ1, VASH2,
ANO3, USPL1, JPT1, GLI2, GPX5, ABO, EMC8, IL5, PPA1, PRL, FCAR, MCTS1, GALR1, SCGN, F8A1, PDK1, FGD6, DUS2, PLAC8, KIR2DS3, SIRPB1, FABP1, POLD3, RABEPK, CCDC22,
MYH3, VAV2, GFI1B, ZNF423, MVD, DSG1, KRT23, SLC7A2, IL1A, ST18, LPCAT4, CHGB, PSPN, RAPGEF1, ZNF232, IL17A, BGN, CDK3, PLA2G7, IL15, ARHGAP25, NPPC, IL3, OR1F2P, TBCE,
MUC1, MYOD1, LAS1L, CALB1, ORC5, DPEP3, CNTN6, UGT1A10, ALDOB, CCL11, KCNA4, STARD8, NR5A1, LTK, PHKA2, ZSCAN5A, GEMIN4, KRT36, PRPS1, TMEM47, SPAG4, ALCAM, CDX1, CREBZF, DNA2,
ZNRF4, AKR1C3, NDST4, NEU2, MYO9A, ASB4, EBI3, FGFR3, MRPL19, PRKCQ, RASSF9, AKR1B10, CISD1, NGF, RSPH6A, CDHR5, FLNC, IDH3G, RPL35, HPRT1, DRD4, PUS3, PLAGL1, LIG4, VNN3P,
HBB, BAD, UBE2G1, DLG2, ABCC1, S100A8, DOLPP1, SLC3A1, THBS1, PALMD, SOX17, KIR2DL2, SLC35F2, B3GALT1, ALOX12P2, UGT1A6, MYL2, RAC2, SPRR1B, IL12B, PUS7L, GALNT14, CHM, LRRC61, RGS7,
AIRE, IL10, SPOCK1, PRKG1
